alpha-tubulin acetylation
Mus musculus, Gene Ontology annotations

The addition of an acetyl group to the lysine 40 residue of alpha-tubulin.

Identifier: GO:0071929
Parent terms: is a internal peptidyl-lysine acetylation
Aspect: biological process
Evidence codes: IDA direct assay; IMP mutant phenotype; ISO sequence orthology; ISS sequence or structural similarity

Genes annotated directly (6):
- Atat1 (alpha tubulin acetyltransferase 1): acts upstream of or within, IMP (occurs in preadipocyte) PMID:23126280; IMP (occurs in macrophage) PMID:23502856; IMP (occurs in sperm) PMID:23720746; IMP PMID:23748901; 1 more | involved in, ISS; ISO
- Kat2a (K(lysine) acetyltransferase 2A): involved in, ISO
- Shh (sonic hedgehog signaling molecule): involved in, IDA PMID:27793670
- Smo (smoothened, frizzled class receptor): involved in, IMP PMID:27793670
- Slc39a13 (solute carrier family 39 (metal ion transporter), member 13): acts upstream of or within, IMP PMID:39765234
- Kif3a (kinesin family member 3A): involved in, IMP PMID:27793670
